Organism: Homo sapiens
Source: Harmonizome dataset Allen Brain Atlas Adult Human Brain Tissue Gene Expression Profiles
Set type: tissue
Association: gene-tissue associations by differential expression of gene across tissues
Measurement: gene expression by microarray

High expression (1643):
TRMT44, ZNF490, PARGP1, FAM222B, HDAC3, AGO1, RDH16, MED21, MED20, KIN, ZNF639, PRKCZ, ARMC7, IQCF3, LMNTD2, HYLS1, CD244, OR13A1, TMEM179, DCLRE1B, SPDYE5, ZNF205-AS1, MAGEC1, INO80D, POLH,
FAM185A, VHLL, RSBN1, SRSF3, LPAR5, DCP1A, ZCCHC3, GGPS1, ZNF800, PCDHGB8P, C1orf159, GLYCTK, MED6, FGF23, CLUH, OSBPL7, KDM8, NACA, ZNF876P, CXCL8, TIMCCP1, FASN, CYAT1, MTNAP1, OR1F1,
BARX1, NR2C1, EXOSC6, SCAF8, LINC01341, CAPN5, UBXN7, SYNE3, LRFN1, OR4F21, TRAF3IP2-AS1, CNNM4, LOC728485, HDAC8, SPRY2, KRTAP6-3, LOC643441, IRF2BPL, TEFM, ZNF324, ZNF418, ZNF512, DDX17, CERS5, SPATA31E1,
DHRS4L2, ZNF17, IGLL1, GALNT12, LOC154761, PIAS3, CCNB2, CTF1, MTSS1, AXIN1, KBTBD8, NOLC1, TREX1, RC3H2, SNAI3, NUP188, CALML5, RIPK4, ZFX, DCAF12, HMGXB4, RGN, LINC01347, CDAN1, ALG14,
RPL3L, FKBPL, IRGC, LHB, RAB33B, SOX12, UBAP2L, LOC100130357, LOC100289143, TOR1B, LOC653602, RPS15A, BRD2, TKFC, WNK2, ERCC5, ZNF799, ZNF780B, PHKA2, NRROS, ZNF814, LINC02145, SAAL1, NCOA5, NPIPA3,
CSNK2B, MCM4, SFPQ, GCNT1, PCDHB18P, C20orf144, VIL1, KRTAP17-1, RSF1, AMIGO1, MRPL10, PRM1, CLN3, CTDSPL2, GJB7, GTPBP2, DES, KPTN, RNF145, TNKS2, STAG3L2, RBM4, ZNF585A, NYAP1, CFP,
PHF20, ANKLE2, LILRA4, BANF1, UNC5CL, FBXO22, PPP4R3B, MAGEC2, EDRF1, TFR2, ZNF827, PHF20L1, RBMX, PAQR3, LYZL6, INIP, IGSF9B, PLPP6, PCBP2, DUOXA1, RDM1, C16orf86, ATP7B, ST7L, ZNF549,
ANKH, GALNT5, SP9, CUX1, C6orf132, MTA2, ZKSCAN7, IGLON5, TCF19, DRC5, MAB21L4, VAMP5, CENPT, CCDC134, H2AZ2, LOC100129492, MTMR8, APEX1, MAGI1, IMMP1L, CDH24, PRPF3, RPS9, TARM1, ZNF791,
ACVR1B, ZNF526, ZNF79, LOC284009, FOXD3, ZNF567, WDR36, CTRL, MYADML, RRAGB, DPEP1, ZNF426, HEXD, CARMIL3, MUTYH, ZNF446, MRM2, H2AC1, PSPN, PTCRA, ZNF789, POLR3C, FBXL9P, S100PBP, ZCCHC2,
ATXN7L3B, P2RY11, EIF5B, MRS2, TIGD2, RDH13, CC2D1A, LGALS12, NFIC, PGM3, MBD5, MPP3, TMEM25, NSUN2, BAZ2A, BRPF3, RNF168, DDX19B, ZNF641, PDCD6, AKR7A2P1, VPS37A, PRR35, TRIM46, ANKZF1,
ZNF506, CLASP1, TOE1, HECTD3, PCNX3, HMGB2, ANKRD39, GPR39, SLC2A14, ZNF552, TBC1D3, CIZ1, LOC284648, IRF1, FKTN, NUDC, STK26, GCC1, ENTR1, ZNF677, FEM1A, ABCD2, ADAM19, ZNF473, ACTRT3,
PPM1D, POMZP3, SNRPGP15, H3C3, TMIGD2, THRSP, ZBTB7A, PCDHB15, TYK2, ZNF350, NUP85, LYG1, ZSCAN32, GPSM1, BRD8, TMEM86A, IDUA, SBK1, SART1, KASH5, LARP4B, H4C6, PPIP5K1, CC2D1B, PPIL2,
RPL8, IRF3, NFATC2IP, EHMT2, BICD2, MACC1, CHTF8, PPP1R35, ANO7, EXOC8, SYTL1, ALS2CL, RCOR3, FLAD1, C8orf58, PAX1, RPL3, TRMT61B, TUBGCP6, SH3BP5, FIGNL2, COL23A1, CABLES2, LEFTY2, TUG1,
SPANXN5, HLA-DQB2, AFG3L1P, ZNF444, WDCP, RRM1, ETAA1, KIR3DL3, CLDND2, MAPK9, PAX6, ATXN2, KCNV2, PCDHGC3, BGLAP, SERPINB9P1, TMEM192, FMNL3, BTD, NDUFB2-AS1, VHL, LOC100129104, COMMD3, ACO1, PLA2G2D,
MOB3C, CBX4, CPSF4, SBF1P1, TRIM50, COLGALT1, RASIP1, COQ8B, SLC35H1, SUGP1, H3-5, OXLD1, ZNF502, LRRC26, VTN, ORM2, PLPP7, MARCHF9, CCS, FOXRED1, LETM2, RNLS, RPS6KL1, WDR4, RNF214,
EDF1, SLC25A34, NSUN5P1, TAC4, DCAF7, PMPCB, SMG9, METTL4, MCM8, EEF1DP3, ZNF547, CELA2A, FEN1, SMARCD1, KLHL34, GEMIN7, APH1A, EDEM3, CCT3, INSM1, CDON, KIF18B, PIGO, FAM201B, TYW2,
EMC9, OIP5, LCE1F, ANAPC1P1, XKR7, SPEN, RDH5, SEPHS1P1, C10orf95, SFT2D3, EXOC1, TET3, SPDYE1, SLC22A5, LINC00515, TDG, H1-6, POLR3B, SIRPB1, ZBTB35, WASHC2C, ZNF768, LOC100128416, NOMO1, IKBKG,
IL38, BRPF1, MRPL4, ZBTB22, SRSF7, TBL2, FSCN3, CCL14, ZBTB48, MIIP, CACNA1F, SUN5, TMEM198B, LARP1BP1, KMT5B, FERMT3, ZDHHC8, PRRT2, C9orf72, FCRL5, KNTC1, HERPUD2, ST6GALNAC4, NAGK, ATP6V0E2,
ZNF232, FAT2, PRCD, NUP62, LOC100130285, POU2F3, RCE1, CTBS, MDC1, CHAMP1, FAM222A-AS1, LOC439933, ACAD9, SPNS2, COX15, MYL9, CNOT10, LOC392264, ESPN, SMG1P2, EXOSC2, FAM238B, BICD1, TAS2R13, ZCCHC8,
ZNF778, ZNF598, UPF1, RTL5, LOC79999, CABIN1, AGL, NPIPB4, MAP3K4, AGO4, TMBIM4, TAF1, FBXL18, TOB2P1, PM20D2, ABCB8, ACP7, HNF1A-AS1, TTLL1, C19orf48P, SLC26A6, GID8, TMEM147, ESS2, KLHL26,
EMD, PPM1J, ADGRG5, STX8, PMS2P3, EPB41L4A-AS1, RPAP2, KRTAP9-8, IBTK, MAPK12, FREM1, CREB3L4, MTNR1A, AREL1, DCHS1, KLHL36, CSNK1E, MARK3, MRPL38, CIP2A, CBLB, LOC100133920, NTN5, CLEC16A, HDAC6,
RPL10P1, LOC284926, NMUR1, KRTAP5-6, TRIM74, CALML6, MOSPD3, ZKSCAN8, ZNRF4, ZNF266, ATP5MJ, CCDC154, TTTY4B, CCDC120, TCAM1P, ACY1, CCNL2, FANCD2, ARHGEF39, ZFAND4, OR2A5, KHNYN, UBE2J2, RPS24, FIRRM,
POLDIP3, LINGO4, WAPL, MAP3K10, SRSF4, C1orf220, SPIB, GLIDR, SLC23A3, TMEM266, DKFZp434L192, LMNB1, ZGPAT, NT5C1A, PRDM10, ITIH4, PGBD1, DMAC1, INCENP, FBXL12, RSKR, SYVN1, U2AF2, SLC30A7, MEGF8,
ARSD, WSCD1, PDCD11, ASL, MST1R, ASCC1, UCK1, RP9, CBLN3, NIPAL2, RAD54L2, EXD3, PCDHGB1, PGLYRP2, TMEM138, CCR3, GZF1, H2AB1, KRTAP10-3, NPLOC4, VPS52, NUP54, MTG2, DECR2, ZYG11B,
VIPAS39, TCEANC, PDXDC2P, TTYH3, TTTY15, C1QTNF2, ZFHX2, DIS3, CSTF1, AFAP1L2, GMPS, USP32P2, PLEKHG5, ITGA3, GPR148, PDE3B, MIGA1, ACADS, GPR15, CLCF1, APC2, RESF1, INTS4, TDRKH, SNORD81,
SCO1, DRAP1, TRMT10B, GNL1, FLJ33534, CSK, POP1, DCPS, VPS37D, ADAMTS2, PCDHGC4, TAF4, FOXRED2, DIS3L, GPR19, SLC39A1, NAA60, POLR3K, KDM4B, DIXDC1, GPAT4, YJU2, SLX4, IKBKB, BCAR1,
PSKH1, PLA2G15, DCAF16, CTNNBIP1, TMCO6, VPS25, CKB, LETMD1, FTSJ1, GDI2, NPIPA5, CREBBP, JUP, PHF2, CFLAR, SMARCA4, FTH1P14, ARID3A, PQBP1, PPFIA4, FBXO6, SLC5A5, ZNF821, CAMK2D, COPB1,
LOC100132977, SPAG5, PNPLA2, MEX3C, IRAK1, HROB, WBP1L, FRA10AC1, ZNF460, ARRDC1-AS1, SFTPA1, PRSS3, TRIM3, FBXL20, PUSL1, DCANP1, CD209, CPT2, STK10, SLC15A4, OR5A2, MFSD2B, ZNF398, LOC401010, ZNF394,
EGR4, CAMK2N2, MTFMT, UNC79, ACSF2, LSMEM1, CALCOCO1, TNFRSF6B, MTMR14, CACFD1, MBL1P, ARID3B, PLRG1, GOLGA4, P3H1, UGT2B10, ZNF521, FOXD4, HNRNPAB, ANKRD13D, LTC4S, ZSWIM3, MESP1, LIN28A, LCE4A,
DHDDS, SCRIB, SLC17A9, ZNF584, IWS1, FAM120C, OR52K2, KIDINS220, SEMG1, MED26, CACNG2, WFIKKN2, MAPK14, TMPO, RUSF1, CACNA1A, CDC45, SUV39H2, CCDC62, NAAA, GNA11, SCLY, JPH2, SLC35G4, AGBL3,
LURAP1L, PELI2, ODC1, DDX42, ST7-AS1, TAS2R46, FUT5, KRT4, ZNF133, H3C8, PPCDC, MMP23A, DOT1L, ANAPC2, FMO1, ITGAV, COMMD6, VPREB1, XPA, PFAS, KRABD5, USP4, ZBED8, SIAH2, PTPN23,
OGG1, KLHL22, ADAMTS10, ZNF625, HECTD4, H3-3A, EHMT1, NOVA1, ZXDB, KNG1, LRFN3, ZG16B, DSCR10, UBIAD1, PDE7A, RNF148, PES1, PNPLA7, ARHGEF19, WTIP, H2AC8, DOLPP1, BRD7, MBD1, DDX49,
BMP1, SLC25A52, SPMIP3, RAD51AP2, LAMC1, JARID2, ZNF570, FAM168A, MSL2, ZC3H7A, LENG1, ATL2, UNKL, PRR16, TBKBP1, AARD, LOC440180, HEATR6, FAM90A12, UNC5A, CUL4A, ADAMTS13, RASL11A, NKIRAS2, MRI1,
OTULIN, GRB7, COPS7B, ZNF484, KCNK9, NSMCE4A, KRT8, GUCY2F, IQCN, ZFPL1, ZNF333, SLC25A47, XKR6, ZNF654, ARSL, TGIF2LY, DHX8, LINC02210, NOSIP, COL26A1, ZNF264, TPRX1, SIAH1, FCSK, S1PR3,
TOP3B, GDNF, MARS1, CNIH4, MGA, TSLIG3B, DUS2, GCOM1, SETBP1, SNHG11, SF3A2, PRY2, ZNF212, ZCCHC14, BCLAF3, RPS5, SLFN12, GTF2H2B, FFAR2, ZNG1E, CCDC186, TNNC1, KRABD4, KAT6A, ZNF786,
PRR14L, BMS1P20, TRIM7, THAP10, NUDT16L1, C20orf173, MGC27382, FARP2, GK3, PPP1R15B, LOC388692, ZNF540, COPG2, JADE2, OPN1SW, ZNFX1, UTS2R, COL8A1, STRC, DDX6, B4GALT3, PINX1, ZNF662, ACAP3, LIN7A,
ALDH1A3, NKX2-6, ASB7, WSCD2, SPART-AS1, NUP43, AANAT, ZNF823, VNN2, ANKLE1, CCM2L, OCLM, CASTOR3P, SPDL1, PHF3, RUNDC3B, ZNF563, CHN2, SERHL, SIDT2, NAT10, EIF2B2, SNRPA, NCOR1, TCF23,
ANP32D, RFESD, SPTBN4, ZBTB44, RER1, ATP11B, KRT1, SETD6, SCN11A, DDX50, SFXN4, MAPKAPK5, RPS18, ERCC6L2, TAPBP, SREBF2, PCDHGA4, PRSS21, ZNF583, CEMIP, SPDYE3, LSR, SLC35G5, SLC9A1, PRDM4,
ISLR, BRD9, CCL27, FBRS, PKMYT1, PIP5KL1, ZNF177, TOPORS, LRRC3B, OR2C1, DEPDC1B, ZNF3, TSPAN11, AP2A2, TAT, VPS37C, PAFAH2, SRPK3, NKAIN1, CYGB, POGK, SPNS1, TTC21B, ADAM20, PANX2,
DNAJC16, POLL, KIF12, NCK2, ZDHHC18, CIBAR2, WRNIP1, CRNKL1, SEPTIN8, COL6A2, ALKBH4, UCMA, CLDN9, FPR2, FAM217A, DNAJB5, LOC646719, SFSWAP, STARD5, MTIF3, ADAMTS14, NUTM2E, LINC02877, C1orf74, RRS1,
SHMT1, MLXIPL, C7, ALOX5, PHEX, SKA2, LMTK3, SYNGR4, LAMB2P1, GORASP1, PIP4K2C, NOBOX, GRAP, ANK1, HR, DTX4, CDK5RAP3, NMT2, GKN1, PCDHGA5, PTCH2, RPS26, ZNF551, C16orf54, DHRS12,
USP22, MFSD11, MIA3, LRRC75B, ATXN7L1, MTBP, FAM234A, PDLIM2, PIP, ZNF154, ARL3, ABHD14B, DCUN1D3, HNRNPA3P1, KRT33B, AKAP9, GARNL3, ATF2, ENKD1, ZNF772, PRR19, RBM28, SMPD2, PCK2, CCDC28B,
CLDN3, RAB27A, IGF2BP1, DEFB121, NXPH4, IPO5P1, UBE2G2, WWP2, IGDCC3, BRD4, VPS13C, OTC, SDC1, ZNF700, ARHGEF18, PAF1, TRAPPC12, ERICH1, LOC100289230, MMP9, S100A2, NGDN, TTC16, ASTE1, ZFP2,
WASH3P, ZNF32, LRRC14, ZNF317, ZBTB12, PRX, AMH, GLE1, POFUT1, CLTCL1, SYS1, SLC5A12, LMBR1L, ARHGEF2, COL4A4, SPRR1B, ENTPD7, CEACAM7, KRT18P65, PPIEL, KIF2C, CEP120, NFAM1, SRGAP2, FMC1,
ZNF300P1, PRR14, RPS4Y1, ABCA11P, BCL7C, CES3, INSL3, HIKESHI, CAMKK2, SLC16A13, COP1, CCNA2, NAIF1, SIDT1, P2RX2, NSL1, LOC285074, PRPF8, LOC100131360, TIMM17B, ZSWIM4, MOGAT3, STRN4, PMM2, COX18,
ZNF384, GRHL1, KRT86, CATIP, ZNF600, LLGL2, RAB37, TELO2, CLP1, TIGD3, IL4I1, GPR150, SMTN, LYSMD2, HHIPL1, THG1L, N4BP2L2, DUBR, TMED3, LRRC20, GALNT16, RMND1, PCDHB3, LRBA, SNAPC4,
LAGE3P1, TPX2, OMP, ORMDL1, FAM193A, SPATA31G1, RABL6, BIRC6, LOC339059, CASC3, LOC100288315, ING4, NKX6-3, PMF1, DLST, IP6K2, RIPOR1, ZNF704, MAVS, NVL, PCNX2, LSM1, CMTM8, GNB5, CIPC,
TRIP11, FLJ11292, COMMD4, PRR22, RBCK1, HNRNPD, MTHFD1L, CLDN15, MPG, LOC390282, BPIFB3, ELK3, DARS2, STAG3L1, CLUHP3, TEX38, DGCR5, ZBTB46, SPG11, CYB561D1, DAB2IP, ZNF561, ACAP1, LTB, PCNX4,
PRRG2, SIX5, EFR3B, LOC729458, CAMSAP1, POM121L12, ABTB1, H1-10, POLA1, GRPEL2, NAA40, SUGT1P4-STRA6LP-CCDC180, NTF3, SKIC3, SELENON, ZYX, AMT, MYMK, OGN, DYRK1B, MMP24, MNX1, NHLRC3, RMND5A, SPRR2C,
GABPB1-IT1, KLF13, INSR, LOC100132261, ZMYM5, ZIC4, A4GALT, KIAA0087, ESRP2, CEND1, PPT2, MADD, CNOT1, LINC00619, LDLRAP1, PALD1, HOXB9, EXT1, RAP1GAP2, TRIM17, IL36R, SMDT1, TRMT13, CHUK, RBMXL1,
LHFPL7, DNAJC17, SHARPIN, CHMP4C, SLF1, JAKMIP2, PRSS27, ANK3, UGT2B15, KATNBL1, ARID4B, CD28, KCNK12, REL, ZNF22, ABHD14A, RGS11, GAREM1, CCDC185, NRSN2, TMED6, TPD52L2, ZNF12, PIK3R5, TEX101,
GOLGA2P11, LIPT1, OTUD7A, BMPER, SNX25, WDR18, CD19, FAM117A, METTL25, MAP4K3, LINC01556, ABCG4, PPP2R2D, UIMC1, AZU1, TSKS, WRAP53, LINC00442, BEST3, PVR, MGAT1, TMEM216, SLC19A1, TEF, SPDYE2B,
PTPRR, PRG3, CIRSR, GRAMD1A, KATNA1, MXD1, TAS2R14, IBA57, TMPRSS7, APAF1, CCNE1, ZP3, FBXW10B, PORCN, TRNAU1AP, NOC2L, LOC646670, SRRM4, SLC35A3, LDHAL6A, CCDC116, UPF3A, SPDYC, FLJ44635, DAND5,
PWARSN, CRKL, MTR, CLASRP, RBMY1A3P, CTDP1, LCN8, RFX3, PRORSD1P, HES7, TSPAN4, USF1, RNPEPL1, ZNF773, HGS, CCNP, LPIN3, C5orf24, BRD3, FSCN2, RAX, TAF1L, RPL13P5, LYN, ZBTB3,
ST14, TMEM132E, F2RL3, GGT8P, MC1R, SLC8B1, CELA2B, KBTBD3, CTDSPL, LINC01521, ACADL, EHD2, ZNF223, TENT5B, F10, ZKSCAN5, AOC3, ZNF554, LOC100133091, CELF1, DDIT3, EEFSEC, TAF3, SPTBN5, CDC42EP5,
NRBP1, CNOT3, SYT12, LAG3, SMCR8, LOC645752, DENND11, SCYL2, CCDC89, TRIM26, GNL3L, ZP2, ZNF696, NSD3, PKD2, EOMES, SEMA4G, CPA3, FADS6, ZNF606, MED13, PELP1, LRRC28, TNK1, JRK,
GPATCH3, MIS12, RAB11FIP1, MGC12916, SIRT7, ZNF527, RANBP3, PIMREG, NCAPH2, HYI, ZNF407-AS1, BSCL2, SSU72L6, ZBTB9, HIRIP3, OR13J1, LOC401127, NEIL1, MED12, METTL2B, UBE2D4, EIF3A, DPRX, EPG5, ERVW-1,
TPM2, VPS35L, DHX30, CDYL2, ASGR1, BRD10, LOC644083, SLC14A2, ZC3H4, LINC02908, TMEM14EP, CSNK1G2, GTF2H3, KRT3, FRS3, WDR25, DEPDC4, CSNK1A1P1, UVSSA, STEEP1, RBL1, BPTF, DPF3, NR6A1, PTK2B,
FLT4, RHPN2, CNTRL, METTL27, ADGRF3, TMX3, SLC26A1, MARCHF7, RANBP10, USP20, SLC16A11, PIGF, SMPD1, ULK3, MTERF4, PAX7, SECTM1, FBXL8, GIGYF1, HS1BP3, UNC50, ADAM11, APOA4, POLR1C, FCRL6,
SPINK6, GFRA3, C10orf88, NCKIPSD, MAP2K7, CYB5R4, NT5C, BCDIN3D, KLK12, TUBGCP2, UQCRHP2, HNRNPA1P12, RNF180, GAPDH, CRY1, SPIC, TSEN2, FREY1, NR1H2, SLC22A31, ZIC1, CEP126, CCL15, DNAAF10, PDE9A,
TAAR8, CACNB3, SLC44A3, GADD45G, CARINH, RNASEH2A, TNNI1, PLAA, TP53, TIMELESS, ATN1, OR52N2, ZNF461, CALU, PEX12, TTLL5, NUP155, AJM1, SORCS2, PCID2, KIF1B, ASMTL, SZT2, C16orf89, NOP14,
FAM50B, GABPB1, RRP9, ABCF3, ATP5MC2, QPCTL, ZNF829, TPP2, CLDN18, LOC100132705, RLN2, KRTAP21-2, SLC26A8, USP9Y, POLG2, CUBN, ANKRD33, ZNF320, SCAF4, MMADHC, KPNA5, CHST12, HDHD5, CEP128, KCNA3,
AP4B1, TTTY6B, PKD1, LOC148709, MYLK3, KIAA1614, RBM33, TNFRSF14, USP48, PILRA, SYCN, DDX56, HAGHL, NOC4L, TPM4, MTERF3, USP27X-DT, PRAG1, SELENOM, LOC100130093, DND1P2, ILF2, EPHB1, MUC5AC, DEPP1,
ZNF692, SLC13A2, OR5B17, GATD1, SLC35G1, MED17, PLK1, KSR1, PRSS22, BAK1, NKX2-1, FAM120A, LINC00324, TLK2, MIDEAS, PRKDC, LOC100128361, QRSL1, EPPK1, HSD17B14, CHD8, SLC5A2, PLA2G2C, SLK, GPC1,
BBS9, RC3H1, SPSB3, PPM1H, CLN6, MTA1, MIEF2, GALK2, MPIG6B, MICAL2, MON2, PGAM2, ZNF202, SLC12A9, BARHL2, SKIC2, EPHA1, PARL, FICD, MAPKBP1, GH1, MKNK1, FSCB, CALN1, SURF2,
MORC4, NANP, RP1L1, ARHGAP9, MGC27345, MAN2A2, CASP16P, TNRC18, NOL7, ELL, ITIH3, OGA, SLC6A19, SLC25A53, CARMIL2, NIBAN1, CALML4, TRIM72

Set: IX, right, paravermis
